# Esophageal motility disorders

Organism: Homo sapiens
Source: DisGeNET, all sources
Class: Disease or Syndrome

Score below 0.1, mostly text-mined (6):
IL2, IL10, NOS1, NOS2, TTR, RNPC3

UMLS: C0014858
